Organism: Homo sapiens
Source: Harmonizome dataset PFOCR Pathway Figure Associations 2024
Set type: pathway
Association: protein-pathway associations extracted from figures in published literature
Measurement: association by literature curation

Genes (7):
- GH2 (growth hormone 2)
- MAPKAPK3 (MAPK activated protein kinase 3)
- MYO6 (myosin VI)
- OPA1 (OPA1 mitochondrial dynamin like GTPase)
- PACSIN2 (protein kinase C and casein kinase substrate in neurons 2)
- RHO (rhodopsin)
- SYNE1 (spectrin repeat containing nuclear envelope protein 1)

Set: PMC2394768__F4
Network diagram comprising genes and functional processes associated with regulated AS events in the CNS (Pathway Figure Optical Character Recognition, )
Study: PMC2394768
Link: https://pfocr.wikipathways.org/figures/PMC2394768__F4.html
